GO term: mitotic cytokinetic process
Species: Xenopus tropicalis
Database: Gene Ontology annotations
Description: Any cytokinetic process that is involved in mitotic cell cycle.
Identifier: GO:1902410
Parent terms: is a cytokinetic process; is a mitotic cell cycle process; part of mitotic cytokinesis
Child terms with annotated genes: midbody abscission (4); assembly of actomyosin apparatus involved in mitotic cytokinesis (3); mitotic cleavage furrow formation (1)
Aspect: biological process
Evidence codes: IBA biological aspect of ancestor

Genes annotated directly (1):
- cntrob (centrobin, centriole duplication and spindle assembly protein): involved in, IBA

Further genes annotated to more specific terms (8):
iqgap3, aurkb, mitd1, iqgap1, mtmr3, plk1, mtmr4, iqgap2
